# brush border membrane

Organism: Bos taurus
Source: Gene Ontology annotations
Aspect: cellular component
Evidence codes: IBA biological aspect of ancestor; IEA electronic annotation; ISS sequence or structural similarity

The portion of the plasma membrane surrounding the brush border.

Genes annotated directly (5):
- ABCG2 (ATP binding cassette subfamily G member 2): located in, IEA; ISS
- ATP6V0A4 (ATPase H+ transporting V0 subunit a4): is active in, IBA | located in, IEA
- B4GALT1 (beta-1,4-galactosyltransferase 1): located in, ISS; IEA
- SLC3A1 (solute carrier family 3 member 1): is active in, IBA | located in, IEA
- SLC6A19 (solute carrier family 6 member 19): is active in, IBA | located in, IEA

Genes annotated directly: located in, IEA (14):
- A0AAF6YHR7
- CLTRN (collectrin, amino acid transport regulator)
- DRD5 (dopamine receptor D5)
- E1BHC0
- LIMA1 (LIM domain and actin binding 1)
- LRP2 (LDL receptor related protein 2)
- NHERF1 (NHERF family PDZ scaffold protein 1)
- PLD2 (phospholipase D2)
- SLC17A4 (solute carrier family 17 member 4)
- SLC28A3 (solute carrier family 28 member 3)
- SLC34A3 (solute carrier family 34 member 3)
- SLC7A11 (solute carrier family 7 member 11)
- SLC7A9 (solute carrier family 7 member 9)
- TRPM6 (transient receptor potential cation channel subfamily M member 6)

Genes annotated directly: located in, ISS (4):
- AQP1 (aquaporin 1)
- CD36 (CD36 molecule (CD36 blood group))
- PDZK1 (PDZ domain containing 1)
- SLC20A2 (solute carrier family 20 member 2)

Genes annotated directly: is active in, IBA (5):
- GNA12 (G protein subunit alpha 12)
- CYBRD1 (cytochrome b reductase 1)
- SLC75A1 (solute carrier family 75 member 1)
- SLC9A3 (solute carrier family 9 member A3)
- GNA13 (G protein subunit alpha 13)

Identifier: GO:0031526
Parent terms: is a cell projection membrane; part of brush border; part of apical plasma membrane
